microRNA set: NONMMUG029159
Species: Mus musculus
Database: miEAA, NPInter mature

microRNAs (9):
mmu-miR-193a-3p, mmu-miR-218-5p, mmu-miR-28a-5p, mmu-miR-335-5p, mmu-miR-381-3p, mmu-miR-539-3p, mmu-miR-544-5p, mmu-miR-6339, mmu-miR-7002-3p
